Organism: Homo sapiens
Source: Harmonizome dataset CCLE Cell Line Gene Mutation Profiles
Set type: cell line
Association: gene-cell line associations by mutation of gene in cell line
Measurement: gene mutation by hybrid capture sequencing

Genes (91):
- AAK1 (AP2 associated kinase 1)
- ABL1 (ABL proto-oncogene 1, non-receptor tyrosine kinase)
- ADAM28 (ADAM metallopeptidase domain 28)
- ADAMTS19 (ADAM metallopeptidase with thrombospondin type 1 motif 19)
- ADGRG4 (adhesion G protein-coupled receptor G4)
- AKAP12 (A-kinase anchoring protein 12)
- ALPK2 (alpha kinase 2)
- ALS2 (alsin Rho guanine nucleotide exchange factor ALS2)
- ASPH (aspartate beta-hydroxylase)
- ATR (ATR checkpoint kinase)
- BCR (BCR activator of RhoGEF and GTPase)
- BIRC6 (baculoviral IAP repeat containing 6)
- CACNB2 (calcium voltage-gated channel auxiliary subunit beta 2)
- CARD10 (caspase recruitment domain family member 10)
- CEP43 (centrosomal protein 43)
- CHEK1 (checkpoint kinase 1)
- CHRNA5 (cholinergic receptor nicotinic alpha 5 subunit)
- CLTCL1 (clathrin heavy chain like 1)
- CXCL12 (C-X-C motif chemokine ligand 12)
- DACH1 (dachshund family transcription factor 1)
- DGKB (diacylglycerol kinase beta)
- DST (dystonin)
- EGF (epidermal growth factor)
- EPHA2 (EPH receptor A2)
- EPHA6 (EPH receptor A6)
- EPO (erythropoietin)
- ETV1 (ETS variant transcription factor 1)
- FLI1 (Fli-1 proto-oncogene, ETS transcription factor)
- FLT4 (fms related receptor tyrosine kinase 4)
- FOXP1 (forkhead box P1)
- GATA1 (GATA binding protein 1)
- GPC3 (glypican 3)
- GRIA3 (glutamate ionotropic receptor AMPA type subunit 3)
- GUCY2C (guanylate cyclase 2C)
- HIF1A (hypoxia inducible factor 1 subunit alpha)
- ILK (integrin linked kinase)
- ITPR2 (inositol 1,4,5-trisphosphate receptor type 2)
- KAT6A (lysine acetyltransferase 6A)
- KLK7 (kallikrein related peptidase 7)
- KRAS (KRas proto-oncogene, GTPase)
- LRP1B (LDL receptor related protein 1B)
- LRP2 (LDL receptor related protein 2)
- MAML2 (mastermind like transcriptional coactivator 2)
- MAP3K1 (mitogen-activated protein kinase kinase kinase 1)
- MAP3K14 (mitogen-activated protein kinase kinase kinase 14)
- MAP4K3 (mitogen-activated protein kinase kinase kinase kinase 3)
- MCM4 (minichromosome maintenance complex component 4)
- MRTFA (myocardin related transcription factor A)
- MSH3 (mutS homolog 3)
- MYLK (myosin light chain kinase)
- NCAM1 (neural cell adhesion molecule 1)
- NIPBL (NIPBL cohesin loading factor)
- NPM1 (nucleophosmin 1)
- NPR1 (natriuretic peptide receptor 1)
- NR1H2 (nuclear receptor subfamily 1 group H member 2)
- NTRK3 (neurotrophic receptor tyrosine kinase 3)
- NYNRIN (NYN domain and retroviral integrase containing)
- OSR1 (odd-skipped related transcription factor 1)
- PAX3 (paired box 3)
- PDE4DIP (phosphodiesterase 4D interacting protein)
- PDK4 (pyruvate dehydrogenase kinase 4)
- PGR (progesterone receptor)
- PIK3C2A (phosphatidylinositol-4-phosphate 3-kinase catalytic subunit type 2 alpha)
- PIK3C2G (phosphatidylinositol-4-phosphate 3-kinase catalytic subunit type 2 gamma)
- PIP5K1A (phosphatidylinositol-4-phosphate 5-kinase type 1 alpha)
- PMS1 (PMS1 homolog 1, mismatch repair system component)
- PPARG (peroxisome proliferator activated receptor gamma)
- PRKDC (protein kinase, DNA-activated, catalytic subunit)
- PTPRC (protein tyrosine phosphatase receptor type C)
- PTPRU (protein tyrosine phosphatase receptor type U)
- RAD50 (RAD50 double strand break repair protein)
- RASGRF2 (Ras protein specific guanine nucleotide releasing factor 2)
- RB1 (RB transcriptional corepressor 1)
- RIF1 (replication timing regulatory factor 1)
- RPS6KA5 (ribosomal protein S6 kinase A5)
- RPS6KL1 (ribosomal protein S6 kinase like 1)
- SEPTIN3 (septin 3)
- SPEG (striated muscle enriched protein kinase)
- STK31 (serine/threonine kinase 31)
- TAF1 (TATA-box binding protein associated factor 1)
- TLR3 (toll like receptor 3)
- TMEM123 (transmembrane protein 123)
- TNFRSF9 (TNF receptor superfamily member 9)
- TP53 (tumor protein p53)
- TP63 (tumor protein p63)
- TRIM33 (tripartite motif containing 33)
- TTN (titin)
- TYRO3 (TYRO3 protein tyrosine kinase)
- UNC13C (unc-13 homolog C)
- VEGFC (vascular endothelial growth factor C)
- WNK2 (WNK lysine deficient protein kinase 2)

Gene set: GSU
A immortal human stomach-derived cell line cell that has the characteristics: Human cell line derived from gastric cancer. Established from the cells in ascites. (Cell Line Ontology, CLO_0050794)
